# CARVEDILOL

Organism: Homo sapiens
Source: Probes & Drugs

Targets (71):
- DRD4 (dopamine receptor D4): biochemical pActivity 7.76
- KDM4E (lysine demethylase 4E): biochemical pActivity 4.6
- ADRB2 (adrenoceptor beta 2): antagonist; biochemical pActivity 10.0; cellular pActivity 9.71
- ADRA1D (adrenoceptor alpha 1D): biochemical pActivity 8.66
- DRD2 (dopamine receptor D2): biochemical pActivity 6.89; cellular pActivity 7.07
- ADRB3 (adrenoceptor beta 3): antagonist; biochemical pActivity 8.3; cellular pActivity 8.44
- SLC6A3 (solute carrier family 6 member 3): biochemical pActivity 5.34; cellular pActivity 6.12
- HTR2B (5-hydroxytryptamine receptor 2B): biochemical pActivity 8.0; cellular pActivity 7.64
- FFP: biochemical pActivity 4.3
- NR1I2 (nuclear receptor subfamily 1 group I member 2): biochemical pActivity 5.03
- UGT1A1 (UDP glucuronosyltransferase family 1 member A1): cellular pActivity 4.74
- SLC6A2 (solute carrier family 6 member 2): biochemical pActivity 5.4; cellular pActivity 6.27
- TACR1 (tachykinin receptor 1): biochemical pActivity 6.32
- PPARG (peroxisome proliferator activated receptor gamma): biochemical pActivity 4.55
- KCNH2 (potassium voltage-gated channel subfamily H member 2): inhibitor; biochemical pActivity 5.28; cellular pActivity 5.38
- HTR2A (5-hydroxytryptamine receptor 2A): biochemical pActivity 6.95; cellular pActivity 6.39
- ADRA2C (adrenoceptor alpha 2C): biochemical pActivity 8.47
- HTR7 (5-hydroxytryptamine receptor 7): biochemical pActivity 5.8
- MLNR (motilin receptor): biochemical pActivity 5.12
- ABCB1 (ATP binding cassette subfamily B member 1): cellular pActivity 5.22
- KMT2A (lysine methyltransferase 2A): biochemical pActivity 4.6
- GHSR (growth hormone secretagogue receptor): biochemical pActivity 4.85
- HIF1A (hypoxia inducible factor 1 subunit alpha): modulator
- MTOR (mechanistic target of rapamycin kinase): cellular pActivity 4.83
- ABCB11 (ATP binding cassette subfamily B member 11): biochemical pActivity 4.1
- HTR4 (5-hydroxytryptamine receptor 4): biochemical pActivity 6.35
- ADRA2A (adrenoceptor alpha 2A): biochemical pActivity 8.47
- HTR2C (5-hydroxytryptamine receptor 2C): biochemical pActivity 5.96; cellular pActivity 7.08
- GRIN1 (glutamate ionotropic receptor NMDA type subunit 1): biochemical pActivity 5.29
- NPPB (natriuretic peptide B): other
- DRD1 (dopamine receptor D1): biochemical pActivity 5.64; cellular pActivity 5.98
- HTR1A (5-hydroxytryptamine receptor 1A): biochemical pActivity 7.7; cellular pActivity 7.4
- DRD3 (dopamine receptor D3): biochemical pActivity 6.33; cellular pActivity 6.48
- OPRK1 (opioid receptor kappa 1): biochemical pActivity 4.72
- MAPK1 (mitogen-activated protein kinase 1): biochemical pActivity 4.4
- SLC22A2 (solute carrier family 22 member 2): cellular pActivity 5.12
- HRH2 (histamine receptor H2): biochemical pActivity 5.81
- GAA (alpha glucosidase): biochemical pActivity 4.95
- TLR4 (toll like receptor 4): cellular pActivity 4.49
- VCAM1 (vascular cell adhesion molecule 1): inhibitor
- ADORA3 (adenosine A3 receptor): biochemical pActivity 4.73
- MAPT (microtubule associated protein tau): biochemical pActivity 4.7
- NPY1R (neuropeptide Y receptor Y1): biochemical pActivity 4.6
- CACNA1C (calcium voltage-gated channel subunit alpha1 C): cellular pActivity 5.45
- KCNK2 (potassium two pore domain channel subfamily K member 2): cellular pActivity 5.24
- GJA1 (gap junction protein alpha 1): other
- KCNJ4 (potassium inwardly rectifying channel subfamily J member 4): inhibitor
- APP (amyloid beta precursor protein): biochemical pActivity 4.52
- ADRA1B (adrenoceptor alpha 1B): antagonist; biochemical pActivity 8.58
- ADRA2B (adrenoceptor alpha 2B): biochemical pActivity 8.47
- ADRB1 (adrenoceptor beta 1): antagonist; biochemical pActivity 9.3; cellular pActivity 9.87
- SLC29A1 (solute carrier family 29 member 1 (Augustine blood group)): biochemical pActivity 4.5
- MC3R (melanocortin 3 receptor): biochemical pActivity 4.54
- HTR1B (5-hydroxytryptamine receptor 1B): biochemical pActivity 6.06
- KCNJ2 (potassium inwardly rectifying channel subfamily J member 2): inhibitor
- SLC22A1 (solute carrier family 22 member 1): cellular pActivity 5.47
- KCNK10 (potassium two pore domain channel subfamily K member 10): cellular pActivity 4.87
- AGTR1 (angiotensin II receptor type 1): biochemical pActivity 6.59
- CYP1B1 (cytochrome P450 family 1 subfamily B member 1): biochemical pActivity 5.96
- RORC (RAR related orphan receptor C): biochemical pActivity 5.4
- ADRA1A (adrenoceptor alpha 1A): biochemical pActivity 8.66
- NDUFC2 (NADH:ubiquinone oxidoreductase subunit C2): inhibitor
- SELE (selectin E): inhibitor
- SCN5A (sodium voltage-gated channel alpha subunit 5): cellular pActivity 5.75
- MC4R (melanocortin 4 receptor): biochemical pActivity 4.52
- SLC47A1 (solute carrier family 47 member 1): cellular pActivity 4.03
- SLC6A4 (solute carrier family 6 member 4): biochemical pActivity 5.84; cellular pActivity 6.8
- HTR6 (5-hydroxytryptamine receptor 6): biochemical pActivity 5.9; cellular pActivity 5.98
- RYR2 (ryanodine receptor 2): inhibitor; biochemical pActivity 4.8
- OPRM1 (opioid receptor mu 1): biochemical pActivity 5.52
- VEGFA (vascular endothelial growth factor A): inhibitor
